nodal binding
Bos taurus, Gene Ontology annotations

Binding to a nodal protein, a member of the transforming growth factor-beta superfamily.

Identifier: GO:0038100
Parent terms: is a protein binding
Aspect: molecular function
Evidence codes: IBA biological aspect of ancestor; IEA electronic annotation

Genes annotated directly (3):
- A0A3Q1ME67: enables, IBA
- CRIPTO (cripto, EGF-CFC family member): enables, IEA
- ACVR1C (activin A receptor type 1C): enables, IEA
